Organism: Homo sapiens
Source: miEAA, KEGG mature

microRNAs (116):
- hsa-miR-193b-3p
- hsa-miR-574-5p
- hsa-miR-558
- hsa-miR-103b
- hsa-miR-32-3p
- hsa-miR-6808-5p
- hsa-miR-5590-3p
- hsa-miR-6516-5p
- hsa-miR-17-5p
- hsa-miR-511-3p
- hsa-miR-6840-3p
- hsa-miR-1208
- hsa-miR-6771-3p
- hsa-miR-671-5p
- hsa-miR-1-3p
- hsa-miR-6749-3p
- hsa-miR-30e-3p
- hsa-miR-1910-3p
- hsa-miR-4722-5p
- hsa-miR-6086
- hsa-miR-4804-3p
- hsa-miR-4638-5p
- hsa-miR-759
- hsa-miR-6890-3p
- hsa-miR-4773
- hsa-miR-4720-3p
- hsa-miR-665
- hsa-miR-940
- hsa-miR-186-5p
- hsa-miR-660-3p
- hsa-miR-4284
- hsa-miR-2467-3p
- hsa-miR-769-5p
- hsa-miR-1915-3p
- hsa-miR-4695-5p
- hsa-miR-1183
- hsa-miR-6760-3p
- hsa-miR-1298-5p
- hsa-miR-1307-3p
- hsa-miR-492
- hsa-miR-4768-3p
- hsa-miR-377-5p
- hsa-miR-1277-5p
- hsa-miR-3650
- hsa-miR-6085
- hsa-miR-4776-3p
- hsa-miR-1827
- hsa-miR-302a-5p
- hsa-miR-422a
- hsa-miR-4703-3p
- hsa-miR-7847-3p
- hsa-miR-3160-3p
- hsa-miR-26b-5p
- hsa-miR-4487
- hsa-miR-16-5p
- hsa-miR-340-5p
- hsa-miR-4733-5p
- hsa-miR-26a-5p
- hsa-miR-30d-3p
- hsa-miR-92a-3p
- hsa-miR-4786-3p
- hsa-miR-30a-3p
- hsa-miR-2276-3p
- hsa-miR-4795-5p
- hsa-miR-1260b
- hsa-miR-1247-3p
- hsa-miR-6894-5p
- hsa-miR-4705
- hsa-miR-532-3p
- hsa-miR-7160-3p
- hsa-miR-324-5p
- hsa-miR-4649-3p
- hsa-miR-4468
- hsa-miR-3612
- hsa-miR-484
- hsa-miR-6079
- hsa-miR-6741-3p
- hsa-miR-4311
- hsa-miR-6764-5p
- hsa-miR-142-5p
- hsa-miR-670-3p
- hsa-miR-6851-5p
- hsa-miR-302f
- hsa-miR-4455
- hsa-miR-6867-5p
- hsa-miR-219b-3p
- hsa-miR-6511a-5p
- hsa-miR-4283
- hsa-miR-662
- hsa-miR-6813-5p
- hsa-miR-455-3p
- hsa-miR-6828-5p
- hsa-miR-622
- hsa-miR-6858-3p
- hsa-miR-1304-3p
- hsa-miR-5193
- hsa-miR-9-5p
- hsa-miR-122-5p
- hsa-miR-192-3p
- hsa-miR-4756-3p
- hsa-miR-6499-3p
- hsa-miR-142-3p
- hsa-miR-1296-5p
- hsa-miR-10a-5p
- hsa-miR-3689d
- hsa-miR-4437
- hsa-miR-4512
- hsa-miR-4268
- hsa-miR-335-3p
- hsa-miR-650
- hsa-miR-3133
- hsa-miR-6895-5p
- hsa-miR-6893-5p
- hsa-miR-335-5p
- hsa-miR-3658
- hsa-miR-4762-5p

microRNA set: Primary bile acid biosynthesis
